Organism: Mus musculus
Source: Alliance of Genome Resources curated wild-type expression
Aspect: anatomical structure
Further genes annotated only to more specific terms: 3507

Genes expressed here (28):
- Inpp5k (inositol polyphosphate 5-phosphatase K): (TS19, immunohistochemistry) PMID:38559586
- Actc1 (actin, alpha, cardiac muscle 1): (TS20, RNA in situ) PMID:10474167
- Dmd (dystrophin, muscular dystrophy): (TS27, immunohistochemistry) PMID:18488020
- Rtn4 (reticulon 4): (TS19, immunohistochemistry) PMID:20573699
- Pitx2 (paired-like homeodomain transcription factor 2): (TS20, immunohistochemistry) PMID:33905720
- Cryab (crystallin, alpha B): (TS19, RNA in situ) PMID:8989522; (TS20, RNA in situ) PMID:8989522; 1 more
- Epha3 (Eph receptor A3): (TS20, RNA in situ) PMID:8812059
- Myod1 (myogenic differentiation 1): (TS19, RNA in situ) PMID:15653949; (TS19, RNA in situ) PMID:32193486; 1 more
- Foxp1 (forkhead box P1): (TS20, immunohistochemistry) PMID:26969076
- Mef2b (myocyte enhancer factor 2B): (TS19, RNA in situ) PMID:8668199
- Gmppb (GDP-mannose pyrophosphorylase B): (TS19, western) PMID:38419795
- Fgf9 (fibroblast growth factor 9): (TS20, RNA in situ) PMID:10474167
- Igf1 (insulin-like growth factor 1): (TS19, RNA in situ) PMID:17229811
- Foxp2 (forkhead box P2): (TS20, immunohistochemistry) PMID:26969076
- Pitx3 (paired-like homeodomain transcription factor 3): (TS20, RNA in situ) PMID:9620774
- Myh7b (myosin, heavy chain 7B, cardiac muscle, beta): (TS23, RNA in situ) PMID:19922871
- Tgfbr1 (transforming growth factor, beta receptor I): (TS20, immunohistochemistry) PMID:9879710
- Pofut1 (protein O-fucosyltransferase 1): (TS19, RT-PCR) PMID:18775496
- Myog (myogenin): (TS20, RNA in situ) PMID:8812059
- Pofut2 (protein O-fucosyltransferase 2): (TS19, RT-PCR) PMID:18775496
- Agrn (agrin): (TS19, RT-PCR) PMID:18775496
- Tgfbr2 (transforming growth factor, beta receptor II): (TS20, immunohistochemistry) PMID:9879710
- Myf5 (myogenic factor 5): (TS27, knock-in reporter) PMID:15964993; (TS19, RNA in situ) PMID:9682978; 2 more
- Stim1 (stromal interaction molecule 1): (TS24, RNA in situ) PMID:18488020
- Tead4 (TEA domain family member 4): (TS19, RNA in situ) PMID:8702974
- Mc1r (melanocortin 1 receptor): (TS19, RNA in situ) PMID:29316344
- Mymx (myomixer, myoblast fusion factor): (TS27, western) PMID:28386024; (TS28, RT-PCR) PMID:28386024
- Rxrg (retinoid X receptor gamma): (TS19, RNA in situ) PMID:9682978

Structure: skeletal musculature
Identifier: EMAPA:35578
Parent terms: part of musculoskeletal system; part of musculature
Child terms with annotated genes: vertebral axis musculature (719); axial musculature (265); cranial musculature (242); limb musculature (878); trunk musculature (281); skeletal muscle (3183); girdle musculature (29)
